Organism: Homo sapiens
Source: Rat Genome Database disease ontology annotations
Evidence codes: EXP inferred from experiment; ISO sequence orthology

Genes annotated directly (7):
- ALB (albumin): ISO PMID:1900492
- SLC6A14 (solute carrier family 6 member 14): ISO PMID:17006743
- NRAS (NRAS proto-oncogene, GTPase): ISO PMID:11295286
- KRAS (KRas proto-oncogene, GTPase): ISO PMID:11295286
- EPO (erythropoietin): EXP from CTD PMID:9743294
- AGPS (alkylglycerone phosphate synthase): ISO PMID:7407223
- IFNG (interferon gamma): treatment, ISO PMID:2119881

Further genes annotated to more specific terms (2):
DPYD, RHOB

Disease: Experimental Sarcoma
Experimentally induced neoplasms of CONNECTIVE TISSUE in animals to provide a model for studying human SARCOMA.
Identifier: DOID:9005474
Synonyms: EHS Tumor; Engelbreth-Holm-Swarm Sarcoma; Experimental Sarcomas; Jensen Sarcoma
Parent terms: is a sarcoma; is a Experimental Neoplasms
Child terms with annotated genes: Avian Sarcoma (1); Sarcoma, Yoshida (1)
